Organism: Mus musculus
Source: Alliance of Genome Resources curated wild-type expression
Aspect: anatomical structure

Genes expressed here (3):
- Postn (periostin, osteoblast specific factor): (TS28, immunohistochemistry) PMID:15386274
- Runx2 (runt related transcription factor 2): (TS28, RNA in situ) PMID:19783797
- Sp7 (Sp7 transcription factor 7): (TS28, RNA in situ) PMID:19783797

Further genes annotated to more specific terms (3):
- Axin2 (axin 2)
- Hspg2 (perlecan (heparan sulfate proteoglycan 2))
- Ptn (pleiotrophin)

Structure: tooth root
Identifier: EMAPA:37975
Parent terms: part of tooth
Child terms with annotated genes: molar root (4)
